# brassinosteroid metabolic process

Organism: Arabidopsis thaliana
Source: Gene Ontology annotations
Aspect: biological process
Evidence codes: IBA biological aspect of ancestor; IDA direct assay; IMP mutant phenotype

The chemical reactions and pathways involving brassinosteroids, any of a group of steroid derivatives that occur at very low concentrations in plant tissues and may have hormone-like effects.

Genes annotated directly (7):
- CYP72C1 (cytochrome p450 72c1): acts upstream of or within, IMP PMID:15689343; IMP PMID:15773851 | involved in, IBA
- SOT12 (sulfotransferase 12): acts upstream of or within, IDA PMID:17039368
- BEN1 (NAD(P)-binding Rossmann-fold superfamily protein): acts upstream of or within, IMP PMID:17521414
- BAS1 (Cytochrome P450 superfamily protein): acts upstream of or within, IDA PMID:10611382; IMP PMID:15773851 | involved in, IBA
- ST4A (sulfotransferase 4A): acts upstream of or within, IDA PMID:17039368
- BIA1 (HXXXD-type acyl-transferase family protein): acts upstream of or within, IMP PMID:22544867
- DOGT1 (don-glucosyltransferase 1): acts upstream of or within, IDA PMID:16214889

Further genes annotated to more specific terms (22):
AT1G73340 AT3G44970 BAT1 BR6OX1 BR6OX2 CPD CYP702A2 CYP702A3 CYP702A5 CYP702A6 CYP702A8 CYP708A1 CYP708A2 CYP724A1 CYP87A2 CYP90D1 DET2 DWF1 DWF4 DWF5 ROT3 STE1

Identifier: GO:0016131
Synonyms: brassinosteroid metabolism
Parent terms: is a steroid metabolic process; is a hormone metabolic process
Child terms with annotated genes: brassinosteroid biosynthetic process (23)
